Organism: Homo sapiens
Source: GenCC gene-disease validity submissions

Genes (1):
- BTK (Bruton tyrosine kinase): definitive (x-linked, ClinGen) PMID:7552994 PMID:7552995; definitive (x-linked, Myriad Women's Health); supportive (x-linked, Orphanet) PMID:20301626; strong (x-linked, PanelApp Australia) PMID:7849697 PMID:8013627

Disease: Bruton-type agammaglobulinemia
Identifier: MONDO:0010421
